Gene set: alcohol biosynthetic process
Species: Homo sapiens
Database: Harmonizome dataset GO Biological Process Annotations 2015
Description: The chemical reactions and pathways resulting in the formation of alcohols, any of a class of compounds containing one or more hydroxyl groups attached to a saturated carbon atom. (Gene Ontology, GO_0046165)
Link: http://amigo.geneontology.org/amigo/term/GO:0046165
Set type: biological process

Genes (102):
ACAA2, ACER1, ACER2, ACER3, ACHE, AKR1C3, APOA1, APOA2, APOA5, BPNT2, CACNA1H, CDS1, CEPT1, CFTR, CH25H, CHAT, CHKA, CHKB, CHPT1, CNBP, CYB5R1, CYB5R2, CYB5R3, CYP11A1, CYP11B1,
CYP11B2, CYP27A1, CYP27B1, CYP2R1, CYP3A4, CYP51A1, DHCR24, DHCR7, DPAGT1, EBP, ERG28, FABP5, FDFT1, FDPS, FGF2, G6PD, GBA1, GGPS1, GOT1, GPAT4, HMGCR, HMGCS1, HMGCS2, HSD17B1, HSD17B3,
HSD17B7, IDI1, IDI2, IMPA1, IMPA2, INSIG1, INSIG2, IP6K3, IPMK, ISYNA1, LBR, LCAT, LEP, LPCAT2, LPIN1, LPIN2, LPIN3, LSS, MSMO1, MVD, MVK, NPC1L1, NSDHL, PARK7, PCK1,
PCYT1A, PCYT1B, PEMT, PHOSPHO1, PLA2G4A, PLA2G5, PLCG2, PMVK, PRKAA1, PRKAA2, PRKAG2, PTAFR, SAMD8, SC5D, SGMS1, SGMS2, SLC27A1, SLC44A1, SLC44A2, SLC44A3, SLC44A4, SLC44A5, SPTLC1, SPTLC2, SQLE,
STAR, TM7SF2
